Organism: Arabidopsis thaliana
Source: miEAA, miRBase Seed family mature

microRNAs (1):
- ath-miR5014a-3p

microRNA set: UGUACAA
